Organism: Bradyrhizobium diazoefficiens USDA 110
Source: iModulonDB, dataset modulome
Method: independent component analysis of an RNA expression compendium
Expression variance explained: 0.22%

Member genes:
- bll1027
- bll6527
- bll1026
- blr3038
- bll0505
- bll8309
- blr4928
- blr7044
- bll2508
- bll0506
- bll1025
- blr7043
- blr0834
- bsr7045
- blr2776
- blr1349
- bsr4431
- bll5855
- blr3039
- blr7741
- bsl6780

iModulon: Oxidation_stress iModulon
Regulator: Oxidation_stress
Function: Oxidative stress
Category: Stress
